adenyl-nucleotide exchange factor activity
Rattus norvegicus, Gene Ontology annotations

Binds to and stimulates the hydrolysis and exchange of adenyl nucleotides by other proteins.

Identifier: GO:0000774
Parent terms: is a ATPase regulator activity
Aspect: molecular function
Evidence codes: IBA biological aspect of ancestor; IEA electronic annotation; ISO sequence orthology; ISS sequence or structural similarity

Genes annotated directly (8):
- Grpel2 (GrpE-like 2, mitochondrial): enables, IEA; IBA; ISO
- Sil1 (SIL1 nucleotide exchange factor): enables, IBA; ISO
- Bag1 (BAG cochaperone 1): enables, ISS; IBA; ISO
- Hsph1 (heat shock protein family H (Hsp110) member 1): enables, ISS; IBA; IEA; ISO
- Grpel1 (GrpE-like 1, mitochondrial): enables, IEA; IBA; ISO
- Bag3 (BAG cochaperone 3): enables, ISO
- Pfn1 (profilin 1): enables, ISO
- Bag2 (BAG cochaperone 2): enables, IEA; ISO

Genes annotated directly: enables, IBA (4):
- Bag5 (BAG cochaperone 5)
- Hspa4 (heat shock protein family A (Hsp70) member 4)
- Hspbp1 (HSPA (Hsp70) binding protein 1)
- Hyou1 (hypoxia up-regulated 1)
